Organism: Mus musculus
Source: Enrichr library MGI Mammalian Phenotype 2017
Set type: genes associated with a phenotype

Genes (13):
Abcd1 Apoe B4galt1 Cyp11b1 Glrb Kiss1r Ly6e Nkx2-1 Nr3c1 Pex2 Soat1 Star Tlr2

Gene list: MP:0008288 abnormal adrenal cortex morphology
